# 45 iModulon

Organism: Methylotuvimicrobium buryatense 5GB1
Source: iModulonDB, dataset modulome
Method: independent component analysis of an RNA expression compendium
Expression variance explained: 1.87%

Member genes:
- EQU24_RS00780: hypothetical protein
- EQU24_RS02780
- pqqA (EQU24_RS02970): pyrroloquinoline quinone precursor peptide PqqA
- EQU24_RS04160
- EQU24_RS05640
- EQU24_RS05645
- EQU24_RS07965
- EQU24_RS09235
- EQU24_RS09830
- EQU24_RS09835
- EQU24_RS11170: hypothetical protein
- EQU24_RS15090
- EQU24_RS15095
- EQU24_RS16575
- EQU24_RS17665: IS4 family transposase [Replication, recombination and repair]
- EQU24_RS19665: hypothetical protein
- EQU24_RS20650

Category: Uncharacterized
